# pyrimidine nucleobase metabolic process

Organism: Drosophila melanogaster
Source: Gene Ontology annotations
Aspect: biological process
Evidence codes: IMP mutant phenotype

The chemical reactions and pathways involving pyrimidine nucleobases, 1,3-diazine, organic nitrogenous bases.

Genes annotated directly (1):
- ry (rosy): involved in, IMP PMID:18657538

Further genes annotated to more specific terms (11):
Ak1, b, CG17896, Cmpk, CRMP, Ctps, Dhod, pyd3, r, r-l, su(r)

Identifier: GO:0006206
Synonyms: pyrimidine base metabolic process; pyrimidine base metabolism
Parent terms: is a nucleobase metabolic process; is a pyrimidine-containing compound metabolic process
Child terms with annotated genes: pyrimidine nucleobase catabolic process (5); pyrimidine nucleobase biosynthetic process (7); thymine metabolic process (2); uracil metabolic process (2)
